DOPA-responsive dystonia
Xenopus tropicalis, Alliance of Genome Resources disease annotations

A dystonia characterized by generalized dystonia, diurnal fluctuation of symptoms, and a dramatic therapeutic response to L-dopa that has material basis in heterozygous mutation in the GCH1 gene on chromosome 14q13.

Identifier: DOID:0090043
Synonyms: autosomal dominant Segawa syndrome; DOPA-responsive dystonia, autosomal dominant; DOPA-responsive dystonia with or without hyperphenylalaninemia; DRD; dystonia 5; dystonia 5, Dopa-responsive type
Parent terms: is a autosomal dominant disease; is a autosomal recessive disease; is a dystonia
Evidence codes: IEA electronic annotation

Associated genes (1):
- gch1 (GTP cyclohydrolase 1): implicated via orthology, IEA based on GCH1 (Hsa)
